# POU1F1 (POU class 1 homeobox 1)

Organism: Homo sapiens
Source: ChEA3 tissue library, brain
Content: genes co-expressed with the factor in samples of this tissue

Co-expressed genes (300):
RAC1P8, RP4-620E11.4, FKBP1AP2, OR4F17, RP11-54I5.1, MTND1P19, RP11-545M17.2, RP11-131K17.1, ANKRD18EP, RP11-631M21.7, MRPL57P8, AC010740.1, AC068287.1, AL357140.1, RP11-472F14.4, NDUFB4P2, FBXO4, PTTG1P1, AC007919.19, RNF11P2, UBE2V2P2, USP9YP14, ABBA01000934.1, ZNF860, RP11-311P8.2,
CREBRF, RP11-55J15.2, CD46P1, CTC-287O8.1, SNX25P1, SLC17A3, EIF1P6, ARPC3P5, TBC1D3P5, SAMM50P1, HSD3BP2, RP11-491H9.3, ZBTB1, FAM194C, COLEC10, MTCO1P19, NONOP2, CTD-3214H19.12, HSFY2, RPSAP20, FGD3, ADAM7, RP11-407P15.1, AC037459.4, PIGN,
ACVR1, KRT8P24, SDCBPP3, ADH6, SLC40A1, RP11-59H7.1, NAA11, OGFOD1P1, AC021876.4, RP11-165N19.2, HSD3BP1, JRKL, GAPDHP74, MEP1A, MED28P3, RP11-688H10.1, ZNF137P, SOX4, TEX12, AC083875.2, SLC44A1, TRAM1L1, VIL1, LIN7A, RP11-611L7.2,
DSG1, RP1-161N10.1, C1GALT1P1, CTD-3030D20.1, RPL7P15, ZNF596, PCDHGA7, DUX4L51, RP11-638I2.10, RP11-820K3.4, ZNF432, RP11-798K23.5, KRT17P5, TAF9B, DDX60L, FSD2, EHHADH, AC006466.5, DNAJB9, AL049758.2, LLNLF-176F2.1, PRSS16, USP47, WDR88, SLC26A5,
RP11-757G14.3, PHYHIPL, AC005477.1, ETAA1, CHRND, ZNF75D, TTC23, RP11-326K13.2, SPINK13, RP11-184I16.3, RP11-801G16.2, BNIP3P10, SLC15A2, RP11-254B13.4, TFRC, RHCG, TBPL1, SPATA6, RP11-504G3.4, UBE2Q2P4Y, UBE2Q2P5Y, CLDN14, CCDC190, ITGB8, DDX60,
BNIP3P19, IL15RA, ENO4, CRH, TMEM168, RNF180, KRTAP5-7, ZNF350, EEF1DP5, MTMR8, INSL3, CLVS2, PHACTR2P1, ZNF569, PLCXD2, MMP8, CASD1, ICA1L, ZNF555, MTND4P4, RP3-415N12.1, AP002884.2, HS3ST5, RP11-576C12.1, FAM171B,
ADORA2B, SLC26A10P, MTND2P8, C11orf21, GNAT2, ZNF736, KRT17P7, MAPK6P4, DPP8, ZNF700, UBR2, ITPRID1, RPSAP26, XRCC6P4, KDM6A, ASAH2, UBN2, RP11-851M3.1, ASLP1, UPRT, SLC9A2, SPTBN5, ZNF439, RP11-317B17.4, ZNF823,
CTD-2083E4.5, ACTN2, AADACL3, SH3BGRL, SIGLEC9, PLAA, DMRTC1B, SEC24A, GOLGA6L7, EEF1B2P1, GS1-124K5.2, RNF111, ETNK1, RP11-82O19.2, ZNF749, EEF1A1P27, JAM2, PPP1CB, PPM1M, RRAGD, HMGB1P17, NRIP2, COX5BP3, RESF1, CTD-2010I16.1,
ETV1, TRNT1, ZNF480, RP11-760D2.13, LORICRIN, RP11-558O12.1, BCLAF3, EPG5, ABCD1P2, SNX2, RP1-39G22.4, SH3YL1, ARL8B, KASH5, ECSIT, SMC6, FAM110B, RP11-512M8.5, MAGEE2, ZNF717, RIMKLBP2, EDEM3, DPP4, PPP2R3C, C10orf71,
HNRNPA1P37, SRP72P2, COL4A3, RP11-155G14.5, RP11-114H24.4, HPGD, AC007325.4, FUT9, NAB1, RP11-157K17.5, FTCDNL1, TNIK, CFHR3, CAMK2D, DPH6, RPSAP63, COX5BP6, ADGRF5P1, PROK2, AC090154.1, RPL24P8, TOX4, PRDM9, RP11-89K11.1, ZFC3H1,
TLCD4-RWDD3, TRIM3, PSMC1P13, AC019070.1, BMP2KL, DENND5B, PDS5B, CCT6P2, MTERF2, HOPX, ZNF790, GOLGA8H, PDLIM1P4, ABCC11, RP11-598O12.1, RPL18P10, RPL7P19, MMADHC, TRIM60, CDKL2, PIK3CB, ERMP1, GASK1B, TNFRSF13B, MACIR,
IRAK4, ANG, ZNF148, RP11-678L1.1, RP11-111K18.1, FBXO11, ZFP1, HNRNPA1P4, ANKRD34C, ROCK1, VWA3B, RP11-122L4.2, PPP1R1C, ABCA11P, SSTR1, TMED7, UEVLD, TBC1D15, C11orf65, SLC24A3, RP11-21M7.2, LRRC40, RP11-404K5.2, ALDH9A1, TNFSF12
